GO term: D-glucosamine catabolic process
Species: Canis lupus familiaris
Database: Gene Ontology annotations
Description: The chemical reactions and pathways resulting in the breakdown of glucosamine (2-amino-2-deoxyglucopyranose), an aminodeoxysugar that occurs in combined form in chitin.
Identifier: GO:0006043
Synonyms: chitosamine catabolic process; chitosamine catabolism; glucosamine breakdown; glucosamine catabolic process; glucosamine catabolism; glucosamine degradation
Parent terms: is a D-glucosamine metabolic process; is a glucosamine-containing compound catabolic process
Aspect: biological process
Evidence codes: IBA biological aspect of ancestor; IEA electronic annotation

Genes annotated directly (2):
- GNPDA1 (glucosamine-6-phosphate deaminase 1): involved in, IBA; IEA
- GNPDA2 (glucosamine-6-phosphate deaminase 2): involved in, IBA; IEA
